Organism: Homo sapiens
Source: Harmonizome dataset GeneSigDB Published Gene Signatures
Set type: PubMedID
Association: gene-PubMedID associations by PubMedID of publication reporting gene signature
Measurement: association by data aggregation

Genes (12):
- TNFSF10 (TNF superfamily member 10)
- PDCD4 (programmed cell death 4)
- API5 (apoptosis inhibitor 5)
- ABL1 (ABL proto-oncogene 1, non-receptor tyrosine kinase)
- TGFB1 (transforming growth factor beta 1)
- TNFRSF10D (TNF receptor superfamily member 10d)
- CSE1L (chromosome segregation 1 like)
- CASP7 (caspase 7)
- BNIP2 (BCL2 interacting protein 2)
- TNFRSF10B (TNF receptor superfamily member 10b)
- GADD45A (growth arrest and DNA damage inducible alpha)
- FAS (Fas cell surface death receptor)

Set: 16093247-Table3
Study: PMID:16093247
Link: http://genesigdb.org/genesigdb/signaturedetail.jsp?signatureId=16093247-Table3
